Relations of Homo sapiens SARS1 in curated interaction databases, through Pathway Commons

SARS1 interacts with ACBD3 (BioGRID) [PMID 22863883]; ADAL (IntAct) [PMID 32814053]; ANP32E (BioGRID) [PMID 22863883]; ANXA4 (IntAct) [PMID 32814053]; ARFIP1 (BioGRID) [PMID 26344197]; ARFIP2 (BioGRID) [PMID 26344197]; ARHGAP24 (BioGRID) [PMID 36168627]; ASF1A (BioGRID) [PMID 22863883]; ASIC4 (IntAct) [PMID 32814053]; ATG7 (BioGRID) [PMID 22863883]; ATP6V1C1 (BioGRID) [PMID 22863883]; ATXN3 (BioGRID) [PMID 30455355]; BAP1 (BioGRID) [PMID 35446349]; BCAR1 (IntAct) [PMID 28007913]; BIRC3 (BioGRID) [PMID 30948266]; C9orf78 (BioGRID) [PMID 26344197]; CAD (BioGRID) [PMID 26344197]; CAV1 (IntAct/BioGRID) [PMID 31980649]; CCDC6 (BioGRID) [PMID 26344197]; CCNF (BioGRID) [PMID 36114006]; CDK2 (BioGRID) [PMID 21319273]; CDKN1A (IntAct) [PMID 32814053]; CEP170B (IntAct) [PMID 32814053]; CHMP4C (BioGRID) [PMID 31586073]; CLEC16A (BioGRID) [PMID 36538041].
SARS1 interacts with COPS5 (BioGRID) [PMID 31950832]; CTTN (BioGRID) [PMID 22863883]; CUL3 (BioGRID) [PMID 35563538]; CUL4A (BioGRID) [PMID 32235678]; DNAJC2 (BioGRID) [PMID 33957083]; DNAJC7 (BioGRID) [PMID 33957083]; DUS3L (IntAct/BioGRID) [PMID 22863883, 26186194, 28514442, 33961781]; DUSP21 (BioGRID) [PMID 27432908]; EFTUD2 (BioGRID) [PMID 22863883, 28515276]; EHD4 (BioGRID) [PMID 35831314]; ELAC2 (BioGRID) [PMID 22863883]; EMC1 (BioGRID) [PMID 27342126]; FBXO43 (BioGRID) [PMID 34645483]; FRMPD2 (IntAct/BioGRID) [PMID 26186194, 28514442, 33961781]; FTSJ1 (IntAct) [PMID 17353931]; GATC (BioGRID) [PMID 22939629]; GFPT2 (BioGRID) [PMID 26344197]; GH1 (IntAct) [PMID 17353931]; GTF2A1 (BioGRID) [PMID 22863883]; GTF2E1 (BioGRID) [PMID 22863883]; H1-0 (IntAct/BioGRID) [PMID 30021884]; HARS1 (BioGRID) [PMID 26344197]; HARS2 (BioGRID) [PMID 26344197]; HAX1 (BioGRID) [PMID 32877691]; HIP1R (BioGRID) [PMID 26344197].
SARS1 interacts with HLA-C (IntAct) [PMID 17353931]; HRAS (IntAct/BioGRID) [PMID 34591612]; HSPB1 (BioGRID) [PMID 26344197]; JUN (IntAct) [PMID 25609649]; KPNA1 (BioGRID) [PMID 36045101]; LAMTOR5 (IntAct) [PMID 32814053]; LARP4B (IntAct) [PMID 32814053]; LINC01554 (BioGRID) [PMID 30809309]; LMBR1L (BioGRID) [PMID 31073040]; LRRK2 (IntAct) [PMID 31046837]; MAGEA9 (BioGRID) [PMID 33961781]; MAGEA9B (BioGRID) [PMID 33961781]; MAPT (IntAct) [PMID 35063084]; MARCHF4 (BioGRID) [PMID 32614325]; MAX (BIND) [PMID 12808131]; MCM2 (BioGRID) [PMID 25963833]; MESD (BioGRID) [PMID 26344197]; METTL15 (IntAct) [PMID 32814053]; MSX2 (BioGRID) [PMID 35356984]; MTCH2 (BioGRID) [PMID 27684187]; MYC (BIND/IntAct/BioGRID) [PMID 12808131, 17314511]; NHLRC2 (BioGRID) [PMID 30397336]; NOPCHAP1 (IntAct/BioGRID) [PMID 26186194, 28514442, 33961781]; NTRK1 (BioGRID) [PMID 25921289]; NUP210 (BioGRID) [PMID 26344197].
SARS1 interacts with OAT (BioGRID) [PMID 35831314]; OGT (BioGRID) [PMID 32994395, 36045101]; PALLD (BioGRID) [PMID 22939629]; PAPOLA (BioGRID) [PMID 26344197]; PELI3 (IntAct) [PMID 32814053]; PER1 (IntAct) [PMID 32814053]; PFDN2 (BioGRID) [PMID 26344197]; PFKM (BioGRID) [PMID 26344197]; POLA2 (IntAct) [PMID 32814053]; POT1 (IntAct/BioGRID) [PMID 21044950]; PPM1G (BioGRID) [PMID 26344197]; PPP1R8 (BioGRID) [PMID 35831314]; PRKD1 (IntAct/BioGRID) [PMID 31980649]; PRKN (BioGRID) [PMID 35256949, 35509820]; PRR3 (IntAct) [PMID 32814053]; PRRC1 (BioGRID) [PMID 26344197]; PTGES3 (BioGRID) [PMID 26344197]; R3HCC1L (IntAct/BioGRID) [PMID 26186194, 28514442, 33961781]; RASSF1 (IntAct) [PMID 32814053]; RIGI (BioGRID) [PMID 32513696]; RIPK4 (IntAct/BioGRID) [PMID 26972000]; RNF123 (BioGRID) [PMID 29676528]; RNFT1 (BioGRID) [PMID 32614325]; SAR1B (BioGRID) [PMID 35271311]; SEC13 (BioGRID) [PMID 26344197].
SARS1 interacts with SERTAD4 (IntAct) [PMID 32814053]; SIRT2 (IntAct/BioGRID) [PMID 17353931, 26186194, 28514442, 33961781]; SLC25A1 (BioGRID) [PMID 27684187]; SLC25A6 (BioGRID) [PMID 35271311]; SMG9 (BioGRID) [PMID 35831314]; SNW1 (BioGRID) [PMID 26344197]; SNX5 (BioGRID) [PMID 22863883]; SOCS6 (IntAct) [PMID 32814053]; SOD1 (IntAct/BioGRID) [PMID 29128334]; SPATA12 (IntAct) [PMID 32814053]; SPATS1 (IntAct) [PMID 32814053]; STAT1 (BioGRID) [PMID 22863883]; STAU1 (BioGRID) [PMID 33961781, 36232890]; STIP1 (BioGRID) [PMID 33239621]; SUMO2 (BioGRID) [PMID 32786267]; SWAP70 (IntAct) [PMID 32814053]; TAF8 (IntAct) [PMID 32814053]; TARS1 (BioGRID) [PMID 22939629, 26344197]; TBCD (BioGRID) [PMID 22863883]; TENT5C (BioGRID) [PMID 32963011]; TERF1 (IntAct/BioGRID) [PMID 21044950]; TINF2 (IntAct/BioGRID) [PMID 21044950]; TMEM61 (IntAct) [PMID 32814053]; TNIK (IntAct) [PMID 17353931]; TP53 (IntAct/BioGRID) [PMID 34591612].
SARS1 interacts with TRIM25 (BioGRID) [PMID 26344197]; TRIM67 (BioGRID) [PMID 36215168]; TRS-AGA2-3 (BioGRID) [PMID 9637248]; TSG101 (BioGRID) [PMID 26344197]; TTC1 (BioGRID) [PMID 22863883]; UBA5 (IntAct/BioGRID) [PMID 20562859]; VCAM1 (IntAct) [PMID 22623428]; WARS1 (BioGRID) [PMID 26344197]; WBP1L (IntAct) [PMID 32814053]; WDR5 (BioGRID) [PMID 33022573]; XPO1 (BioGRID) [PMID 26673895]; XPO5 (BioGRID) [PMID 22863883]; ZKSCAN3 (IntAct) [PMID 32814053]; ZNF341 (IntAct) [PMID 32814053]; ZRANB1 (BioGRID) [PMID 35944360].